# amyotrophic lateral sclerosis type 19

Organism: Rattus norvegicus
Source: Alliance of Genome Resources disease annotations
Evidence codes: IEA electronic annotation

An amyotrophic lateral sclerosis that has material basis in mutation in the ERBB4 gene on chromosome 2.

Associated genes (1):
- Erbb4 (erb-b2 receptor tyrosine kinase 4): implicated via orthology, IEA based on ERBB4 (Hsa)

Identifier: DOID:0060210
Synonyms: ALS19; amyotrophic lateral sclerosis 19
Parent terms: is a amyotrophic lateral sclerosis
